# Uptake and function of anthrax toxins

Organism: Homo sapiens
Source: Harmonizome dataset Reactome Pathways 2014
Set type: pathway

Genes (11):
- MAP2K6 (mitogen-activated protein kinase kinase 6)
- MAP2K7 (mitogen-activated protein kinase kinase 7)
- CALM1 (calmodulin 1)
- ANTXR2 (ANTXR cell adhesion molecule 2)
- FURIN (furin, paired basic amino acid cleaving enzyme)
- MAP2K2 (mitogen-activated protein kinase kinase 2)
- MAP2K1 (mitogen-activated protein kinase kinase 1)
- PDCD6IP (programmed cell death 6 interacting protein)
- MAP2K4 (mitogen-activated protein kinase kinase 4)
- ANTXR1 (ANTXR cell adhesion molecule 1)
- MAP2K3 (mitogen-activated protein kinase kinase 3)

Link: http://www.reactome.org/PathwayBrowser/#/R-HSA-5210891
